Organism: Homo sapiens
Source: Enrichr library Rummagene signatures
Set type: gene sets mined from supplementary tables of open-access papers
Resource: https://rummagene.com/

Labelled down (24):
- CPEB4 (cytoplasmic polyadenylation element binding protein 4)
- KLHL24 (kelch like family member 24)
- FGL1 (fibrinogen like 1)
- CYP1A1 (cytochrome P450 family 1 subfamily A member 1)
- CYP4F3 (cytochrome P450 family 4 subfamily F member 3)
- C8B (complement C8 beta chain)
- TCP11L2 (t-complex 11 like 2)
- SLC25A27 (solute carrier family 25 member 27)
- SULT1C2 (sulfotransferase family 1C member 2)
- PIK3IP1 (phosphoinositide-3-kinase interacting protein 1)
- PPARGC1A (PPARG coactivator 1 alpha)
- DEPP1 (DEPP autophagy regulator 1)
- GADD45B (growth arrest and DNA damage inducible beta)
- PLA1A (phospholipase A1 member A)
- SLC6A4 (solute carrier family 6 member 4)
- HSD17B14 (hydroxysteroid 17-beta dehydrogenase 14)
- FOSB (FosB proto-oncogene, AP-1 transcription factor subunit)
- TXNIP (thioredoxin interacting protein)
- DIO1 (iodothyronine deiodinase 1)
- ACSS2 (acyl-CoA synthetase short chain family member 2)
- EGR1 (early growth response 1)
- FOS (Fos proto-oncogene, AP-1 transcription factor subunit)
- ACSM3 (acyl-CoA synthetase medium chain family member 3)
- LBP (lipopolysaccharide binding protein)

Gene list: PMC8830041-12985 2022 1753 MOESM2 ESM.docx-1-Top 50 Down-Regulated Genes
Study: PMC8830041
